# superficial stratum of SeStr

Organism: Mus musculus (genes given as human orthologs)
Source: Harmonizome dataset Allen Brain Atlas Adult Mouse Brain Tissue Gene Expression Profiles
Set type: tissue
Association: gene-tissue associations by differential expression of gene across tissues
Measurement: gene expression by in situ hybridization

High expression (808):
CDK17, PPTC7, SNX25, HNRNPU, ISL1, RNASEL, RNASE1, ALCAM, SERTAD4, NUP93, SYTL5, BCO1, ORC5, KRT15, HSCB, VAV1, ZHX1, MCHR1, NLRP9, TAC1, SVBP, RIOX2, GPR149, CYP3A7, GNG7,
RIC8B, AURKAIP1, UPB1, CCDC187, GRK1, PPP1R1B, NUFIP2, SMG5, TBC1D10C, PENK, GRN, KHDRBS1, NPHS2, STOM, ATXN1, SLC46A2, MPLKIP, PWP1, TRERF1, PELI1, TMEM161B, CTTNBP2NL, CEBPD, TOMM70, WNT8A,
SLC6A13, CFAP74, PTPN5, FGL2, MMP7, PDYN, LUC7L2, ERLIN1, RALB, TMTC2, SLC41A1, RARB, LAMC3, PCDHB12, C17orf58, RAB40B, EYA2, SMTN, IL17B, MAFF, PTTG1IP, RTL3, GALNT4, POLR2D, CNOT6L,
APEX2, FANCD2OS, OSBPL8, SGCD, SLC22A2, IVNS1ABP, LRRC8D, TRAT1, LRRC38, SON, ADAM12, ZSCAN20, ZBED3, LRRC63, GALNT18, GPR88, GABRG3, CRYBG3, TIFAB, MCM4, DPP4, FGF8, S100PBP, WNT2, NXPE2,
PCMTD1, PPP1R2, KLHL10, SHMT2, NPFFR2, PUS10, NDFIP1, CHST15, C1QTNF3, FILIP1, TEAD4, MYO15A, LYPD4, ITM2C, ARMC8, RGS9, DCT, PCDH11X, ITK, CXCL10, HDGFL2, ART5, TBC1D8, ISG20, NUP88,
DDX5, JMJD8, DMBT1, TSN, RCVRN, SNX7, AQP7, TMTC1, PHLDA1, PRG3, DNAJC17, TBX2, CHRM4, TERF1, SLC5A11, VPS37C, XPC, LENEP, ZBED5, RASD2, NPY1R, CLIP4, DERL3, KAZN, LRRC2,
DYRK1B, MYOZ1, CINP, ZCRB1, PEBP4, OTOF, SH3PXD2A, CHMP1B, MUSTN1, LRRC40, CHMP2A, VCPKMT, P2RY10, STARD5, DGAT2, FLRT3, CPLX4, ZNF14, PDE7B, ERC2, DXO, TSGA13, POU3F4, SNX11, PANX3,
VSIG2, MSH4, CYRIA, IL1R2, RPS6KA2, HACL1, GUCY1A1, SH2D5, PPP1R9A, PLEKHA5, CCL19, ADD2, TIMM10B, ABCC6, LZTS3, SLC25A24, ENO4, ALDH3A1, SMAD4, DGUOK, HNRNPL, ADCY5, AREL1, GPRIN3, RLBP1,
ARID3B, PIK3CG, SKIDA1, MAPK1, MS4A8, DRD1, TRANK1, GEMIN4, CIZ1, IL5, SERPINA9, HHAT, DEPP1, ROBO1, CA11, PISD, DYRK1A, UNC79, GJB5, MTMR9, OR1I1, KTI12, BET1, TWF1, PDE8B,
MED28, GCNT3, OR3A3, FCGR2A, ERCC8, FGD6, PDE4B, WBP1, GAREM1, KCNK2, FGFBP1, IL17F, GNAL, MOB3B, PHF2, PDZK1IP1, TRAPPC14, ZSWIM6, EHMT1, ZC2HC1B, REG1A, AADAC, NRROS, STRN, PDSS2,
PGBDF, YTHDF2, ATP6V0A2, FBLIM1, INF2, FAM216A, FAHD1, FNDC11, ERBB4, GRIK5, TMEM132D, TNRC18, SASS6, INTS10, MARK2, C1orf53, NUDT11, HSD3B2, NANP, PDE10A, TXNDC16, CRISP2, ZBTB2, HEATR1, SPATA13,
C16orf46, TOR4A, SLC30A10, AADAT, XRCC2, DPF1, SLC6A18, BEST2, ADORA2A, RAP1GAP, DRD2, CTNS, NOXA1, UTRN, RASGRP2, YBX1, YTHDC1, MRPS23, CNGB3, BRD3, DHFR, TESC, ISG20L2, BMPER, ORMDL3,
BTK, LIPT1, QSOX2, VRK2, ERMAP, USP28, TBC1D23, KLHL7, ENOX2, SH3TC1, FZD10, NUDT16, COL6A1, C6orf62, JAML, DEGS2, LRRK2, ARL14, E2F3, PPP1R7, ZNF729, CD247, TMOD1, ALKBH8, CACNA2D3,
ZIC5, CHAD, INCENP, LIPI, FKBP5, TRIM10, BCR, HTATIP2, DNAJB4, KIAA0232, GLCCI1, NAB1, KRT7, ADAMTS18, MKRN1, NETO1, CBR3, TNFAIP2, SYNGR2, MYT1L, GNB4, CDHR3, ZNF385B, MFSD6L, SMARCD3,
POGLUT2, THAP7, TOR1A, A3GALT2, SLTM, CACTIN, TEDC1, SLC22A17, WDHD1, ARHGAP28, DYNC2LI1, BRWD3, TIPE1, NIPSNAP3A, FAM234B, STYXL2, PGM2, CCM2, BCL2L10, TENM4, PPP2R2A, LYRM2, WFS1, KRT14, NUFIP1,
PLA2G4B, ADAT2, CEP63, SPAG11B, PAH, CYP26A1, PARD3, POLB, GNPDA2, TSLP, BARX2, PTGS2, OAF, TRPS1, RNF20, DEPDC7, MPEG1, TIPIN, ABL2, TXNRD2, PRRC2B, TOMM20, ESRP1, CXCR2, PICK1,
CIMAP1C, USB1, KDM5A, SOCS3, SLC35D4, SLC26A3, SIGIRR, CNTROB, SLC22A12, PHACTR1, ZFR, NAB2, CLN3, LOX, CEBPE, UQCRC1, LRIT1, TICAM1, MBIP, PITPNM2, P3H4, HEPHL1, PLP2, GNB2, KDM3A,
PLCL2, SLC16A10, MEIS2, CPNE5, ITGAL, PGC, METTL22, MN1, BRMS1L, MZT2A, NIPA2, FURIN, DGKB, PLCB1, STEAP1, CALHM5, PLAC1, DNAH8, OC90, CDCA8, EXT2, NUPR1, NUDCD2, CARHSP1, GPRASP3,
REEP6, HLA-DQA1, TMPRSS11D, RBM7, SLC6A6, MAT2A, MOGAT1, KLK3, PCK1, ISLR, PDIA5, AARSD1, BMP8A, CD4, CNOT7, AZI2, PPP2R5D, CYP24A1, HTR3B, CYCS, FAM178B, KIFC2, ATP5MF-PTCD1, TNS4, HOXA7,
USP37, CHST10, PRR15L, AGAP2, PSMA8, CCDC125, NT5DC1, ATP4B, TMEM79, CHIA, FUBP3, FAM32A, TIAM2, SEMA5B, VPREB3, MXD3, IFNG, ATR, DYDC1, FASTKD5, PCSK4, MRGPRX4, REM2, ZG16, PIK3C2B,
RPP21, BTG3, SULT2B1, WDR72, OPHN1, AP1M2, HADH, NRG4, MUC13, CHAF1A, MASP2, CCL22, HSD17B10, KPRP, THUMPD1, TRIB2, PLGRKT, NGEF, SAMD12, CACNA1H, GNB3, HYAL1, DPYD, MAP2K1, NRP2,
ATP6V0A4, NR2C1, CASTOR1, IGF2BP1, XPNPEP1, SERP2, NTAQ1, H2BW2, SMIM5, GPX6, ADAM29, C5orf34, TSPAN7, CTDSPL, SLAMF7, BRK1, IFT38, CDC42EP5, CA8, DPPA4, ZPR1, ENPP1, BCL11B, NFXL1, KCNA5,
ETFDH, ALX3, SIPA1L1, HES1, PDIK1L, ASIC4, ZP2, PCP4, PDCD6, C20orf141, STRIP2, SHROOM1, UBXN2A, C1orf35, TRAM2, RABIF, ZCCHC8, GPBP1L1, GRM3, DRAM1, TRA2A, CLEC10A, NFIL3, HTR2A, MORC1,
IGF2BP3, VLDLR, BICC1, SMAP2, SF3A1, IL31RA, HSD3B7, SMC5, SETDB2, ZNF513, G6PC1, BSND, UBE2K, CRABP2, EFHC2, PCDH8, INAVA, MBD2, CDO1, ACTL6B, STK11, DNASE2, SHC1, INO80C, MED7,
SLC13A3, SYNDIG1L, SHB, ITGA2B, UBE2Z, PELI2, MRTO4, GPR6, RBM34, RMDN3, ABHD15, AVEN, CXADR, TRHR, LAT2, COL9A2, HAO2, STXBP2, HORMAD1, HNRNPH1, MKRN2OS, MTERF4, CCDC106, KMT5C, JADE1,
NATD1, CD86, RGS8, ANKEF1, CMTM7, SELENOV, USP1, SLC25A14, COL5A2, TNFRSF13C, FASLG, EIF2B2, PIGB, FOXJ3, RUNDC1, GORASP1, CKB, HNRNPC, GDPD3, SLC4A3, RAPGEF6, USP21, LDLRAD3, DERL2, PRPSAP1,
PDZD8, KCNE4, FIS1, HUS1, MYPN, ZBTB22, TMA16, ARHGAP10, ARL6, GPR26, NRM, HYAL4, CIRSR, SZRD1, CTU1, SLC18A1, TP53RK, STRA8, TMEM14C, PMM2, KATNBL1, PCDHA6, ALDH1L2, INSL5, PTPRN2,
PRKCH, MMACHC, ETS2, CYC1, SLC25A29, TSNAX, OTOL1, KLHL29, TUBGCP4, TRIML1, CCDC146, COX4I2, JCAD, ZNF775, TEX12, EIF4ENIF1, BAZ1A, NADSYN1, ETV3, C1orf54, ZNF598, CYBB, METTL5, C19orf53, CDX1,
RUBCNL, RAD54B, ANGPTL7, RBM6, DHX40, NAGLU, INSRR, FOXO1, CCIN, YPEL2, FAT3, CENPM, SPRY2, CALR3, FKBP15, EPS8L2, LINGO3, ABI1, NAA60, CELSR3, FBXL19, MTMR6, NPAS2, PRAP1, NIN,
CSMD3, VEZF1, GOLGA5, TIAM1, TEX44, FBXL4, NQO1, GBP7, PRSS36, CXCR4, MIOX, CZIB, MACROH2A2, DSC1, ZDHHC17, DNMBP, MFAP3, SMURF2, CLN6, MZF1, CPN1, TRMT11, CHD4, NTRK1, NFKBIB,
REC114, MED27, SCN10A, CDX4, PLEKHF2, SPATA2L, FBXO8, DNMT3A, CETN3, ZNF658, EPOR, CD96, PFDN1, STAB1, SHQ1, RASL12, RNASE13, SERPINA10, CHTF18, NLRP5, MRPL50, CHPT1, ALDH1B1, IFNAR1, ARPC2,
ERCC1, CDK5RAP3, DPP3, SSBP2, GGT6, KAT2A, FEZ1, METTL2A, TRMT61A, SYCN, PPIH, PALM3, C11orf96, ACOT4, ARG2, SMIM8, OCSTAMP, TMEM61, FERMT1, GDPGP1, CLK4, SRSF11, ZNF43, ASIC3, PROK2,
PSMD14, ISX, UQCC2, RETN, CAPG, SLC43A3, ZCCHC9, DNAL4

Low expression (769):
SELE, SAMM50, NID1, ACKR3, CLASP1, ELOVL7, TBC1D1, INPP5D, CYB561A3, TAF4B, CYREN, RDM1, NSRP1, IRAK4, DDX20, FMC1, ZNF8, UNCX, IFNB1, CDH1, MOB1B, PRIMPOL, STARD6, OSMR, MYORG,
DUSP12, DOC2A, CHCHD7, TBC1D31, INPP5E, ACACA, AHNAK2, DIXDC1, FAM111A, LMX1A, ITPRID1, ADTRP, HTR2B, IFI35, FNDC4, GLT8D2, EI24, SP1, PSD4, ECHDC2, ARL5B, CRIPT, IFIT2, SLC16A12, PFKFB1,
RAMAC, PGAP6, EXOC1, KRT1, ABCA13, TRMT10B, SRGAP2, ZNF18, KREMEN2, SCEL, CHST3, PMCH, CISD3, SQLE, HSH2D, ZNF580, CYTL1, FOXN2, NUDT22, FASTKD1, ZNF175, MGAT2, LOXL2, KCNRG, ANKS1A,
ARHGAP42, RORA, PDCD2, TSEN2, AMTN, APBA1, ZNF274, TMC3, CENATAC, ETNK2, NSUN4, NAXE, NAT2, KLB, SCAMP1, CCDC85A, TBX22, MRM1, RAB33B, IL4R, MET, FAM107B, VPS13A, GLRX3, KANSL3,
SLC10A6, CRIM1, NFE2L3, CECR2, IL10RA, PLAT, SLC22A8, UBXN7, COLGALT2, ERCC3, IL12B, CUL9, HP, DCUN1D1, WDR59, HTRA2, ALDH7A1, ONECUT2, PRSS37, NUMA1, ABLIM1, AK8, DCAF6, STYK1, FOXR2,
DRG2, GLTPD2, GGCT, HMBOX1, NPR3, LNX1, KCNK15, ITPR2, STX8, PIRT, ECRG4, NUDT17, ELOVL1, PROS1, ANKRD53, TLL1, ACAP1, PLCXD2, PEX5L, PSMF1, UBE2W, PDIA4, SOAT2, SPNS2, THNSL1,
KCNA7, NELFB, AIPL1, BICD1, JDP2, NQO2, SPIN4, TNS3, CLCN6, TRIM16, ODF2, CDH22, POLR1C, ZMAT2, DARS1, MRGPRF, MAP1B, FAT1, GNRHR, FES, YPEL4, EP300, POGLUT1, ATG4B, DVL1,
HCN1, TMEM59L, RAP1GAP2, ATG3, MRPL33, CSNK1D, MAPK14, LEPR, CCDC102A, PRKAA1, PARD6A, PNLIPRP1, NREP, TRIOBP, MYO1D, LKAAEAR1, RAC3, POLRMT, MYBL2, MTRR, ZFTA, SNAP47, SART1, PDILT, PIWIL4,
CEACAM1, COPRS, DYNC2I1, WDR89, BST1, NUDT12, LINGO2, DNAJC6, TBC1D25, PDGFA, APEX1, KIF1A, VAV2, DOK7, FERMT3, RAB9B, FADS3, AMIGO1, ZNF639, MED20, SLC12A2, TRIM59, RNF19A, NINJ1, DOCK9,
CXCR6, GAL3ST4, MRRF, NPAT, CATSPER2, DDX59, OTX2, CBLN1, NCAPD2, ZFPM2, PSMB7, RERE, RBMX, PRR5L, IQUB, TCAP, CRKL, TMEM8B, NWD2, ELOA, ERMARD, TEDC2, ST6GALNAC3, CFAP107, ZBTB6,
AIRIM, ESRRB, DIPK1B, SPG11, CLEC6A, CPA6, TIMM8B, CFAP43, DYNLT5, UBASH3B, TNFSF18, HFE, HERC2, HAAO, LTBP3, PTGES3, ZNF496, SH2D3C, KISS1, LLPH, GNAT3, SPATA4, ZBTB44, GRM8, STAT4,
RNF217, NPRL3, SYCE2, G6PC3, DPCD, DAPK3, HMX3, IFT122, NADK2, UTP14C, UGT1A4, POLI, SRP19, TBX21, INKA1, ABCA5, CFAP57, ACOX2, FLOT2, NPHS1, SPACA1, TLCD3A, TBC1D9, ZNF606, TBATA,
CADM3, CCDC82, POLR3K, LAMTOR2, ARID4B, NOX3, PIDD1, FREY1, LAMP1, NECTIN3, UIMC1, SV2B, CBFA2T2, GGPS1, SLC11A1, ZNF704, FAM149A, SCN9A, SEPTIN3, EPHA1, NFIC, RGL2, ME1, RXFP4, NME1,
VSTM4, SLC25A36, YIF1B, RNF130, DDIAS, ANKRD16, ING1, BCAM, RDX, TSC1, PTTG1, EIF4B, FN3K, FGF5, IER3IP1, NEK3, CEP192, HIGD2A, NPAS3, FBXO41, SEMA4D, TMEM213, WLS, TPX2, VAMP8,
EPM2A, CFAP263, STK39, DMGDH, MED12, NEUROD4, DPPA5, HDAC1, ABRA, CDH20, ITPRIPL1, PRSS56, APAF1, PALM2AKAP2, ZZEF1, CLK3, ZNF260, KRT73, PCDHGC4, MARCHF1, RIGI, NELL1, ATP2A3, SORD, HOXB8,
PIGG, ATP13A2, PTPDC1, MAPKAPK3, CNOT2, RP9, NUP37, TM4SF1, RP1, NRL, RAD23A, CRYGB, SRI, GDI2, CENPL, SLC27A3, CDNF, FYTTD1, USP25, MRPS10, FSTL3, PRDM2, FZD9, FAM110C, HEPH,
ZCWPW2, NDUFA12, TMEM255B, DDHD2, RUFY1, SPC24, SNX32, TMED1, PGK1, SRP54, MAP7D2, H1-2, ASTN2, DENND5B, ALS2CL, PIBF1, ATE1, C2CD3, ATOSB, SLC29A2, FBN2, TTC33, PREB, ACTR6, ANKIB1,
POLR2A, CCDC186, DOK4, CDKN1B, AIFM3, ELAVL1, SH3GL2, ZNF326, C2CD2, NCOR2, NXT2, PRPF8, OR10V1, ACER2, EEF1E1, COX18, ERAL1, C1orf115, DIAPH3, ALKBH6, PHAX, RHOBTB1, NCKIPSD, ZNF665, RNF207,
PLA2G4D, KCNA2, AGTR2, CCDC191, CHGB, RXYLT1, SLC41A2, DPYSL4, SFMBT2, ANO10, UFD1, LIPT2, MAEA, CPEB1, TPMT, PCSK6, SEPTIN9, GARRE1, GPR84, NOL10, TAF1A, FZD7, FLNB, SHPRH, RANBP3,
KIAA0513, FAM151B, ANKRD13D, CNKSR3, ATOH8, NAALAD2, PMEL, NPC2, MAST1, TBP, NFIX, KCTD18, EPHB2, SEC31A, NDUFA6, RGS16, RS1, SCGN, MTERF1, TRIM29, EID1, TULP4, FARSB, SCRG1, CUEDC2,
TRIM50, KLHDC2, ITGA6, CARF, ACYP2, ANGPTL6, PSMB3, NARS1, HDX, HGD, LILRB4, MPV17, ANKLE2, SMC2, CDK14, IDE, VPS41, MTSS2, NUCB1, RASSF4, RAB5C, EDEM3, NAE1, PSMD7, SEPTIN7,
PPFIBP2, FREM1, PHLDB2, OXTR, CCT8L2, FRMD5, CD83, CTSB, NUDT5, AP1S2, STK25, PSMC3, CELSR1, GSS, LRRCC1, SLC16A1, GABRG2, GGA3, TXNDC2, ESPL1, CD36, ASB1, SCRIB, SPA17, PFKFB4,
BACE1, OR13D1, GSTM3, TNFRSF14, FEZ2, CBX4, TXNRD3, ORC2, USP14, IFT22, HK1, HUWE1, IQCJ, CHRNA5, CDCA2, GAS2, AMPH, LSAMP, TSPYL4, AP3B2, PLEKHA8, PTPN14, DDX56, HSDL1, GDF5,
PRR29, CLGN, MAP6, DPF3, CADPS, GIMAP1-GIMAP5, RABAC1, C1S, PSMD11, TUBB4A, PGP, BCAP31, UBA3, ELP1, CARS1, ELMOD2, EIF3F, OPN4, GDF11, TRPV6, ATP4A, TOGARAM1, PTAR1, SEMA4F, SFMBT1,
ELOVL2, LPCAT1, INSR, SLC16A6, DSG3, PLA2G7, KLF14, ADPRHL1, TRAPPC4, DDA1, LTN1, KLHDC9, AFAP1L1, GBF1, RCBTB1, PYROXD2, KLHDC10, ADIPOR2, LYSMD2, MAP2K3, JAK1, KCNMB2, MICU3, ANKRD26, MVB12B,
PLXNA1, PREPL, PRSS35, MAT1A, ZCCHC2, FLYWCH2, DNAH12, PMS2, SKIC2, LGSN, GPKOW, ASCC3, ATMIN, MYO7A, MDH1B, BLTP3A, BDH2, PALS1, EZR, TESMIN, MASTL, ZBBX, GDPD2, GLB1, PABPC5,
ECM1, POP4, VARS2, LMNTD2, ALG2, SCIN, CYP8B1, ITSN2, NPVF, PRDX2, GXYLT1, OPTN, ANXA10, AIDA, TTC39B, DTX4, IRX1, SACK1E, ZSWIM8, LSM11, F2RL3, TTPA, CD93, BRAT1, MEX3A,
SLFN12L, MAD2L1, EOGT, INSIG1, DSTN, COL8A1, RPS8, ICAM2, KATNIP, CLDND1, CEP15, PTCHD3, HINT3, SYNJ1, CD82, RHBDL2, R3HCC1L, GRIA4, POLR2F, RIC3, STK31, TIMP4, ABCG8, PGF, SERPINI1,
VEGFA, VWA2, FRMPD1, DUSP23, SLC71A1, TRIM3, FLII, FBRSL1, MFAP4, RLIG1, MRPL52, ATP6V1G2, ZMYND19, TERF2IP, R3HDML, POLA2, KDM4C, NABP1, SNRK, CHRAC1, GP6, TJP2, CDKL1, TUT4, GALNT6,
EMP2, CFDP1, ARFGEF3, UBXN2B, PLAU, EXTL1, PYGL, BEND6, RPF1, LPCAT2, LOC101928220, OPA3, ACTG2, B9D1, PIGL, TRADD, KCNC2, DRC9, TTC21A, TTC21B, FAM78A, PPARG, COQ10A, MGAT4C, PNPLA7,
SFRP5, HSP90B1, NOTCH1, MPC2, CPEB3, LGI3, SACK1G, CRLS1, ANLN, GALNT7, TSGA10IP, ARMC3, STAT5A, CYB5R1, SALL2, SLITRK1, CAD, TRIM2, XKR7
